Organism: Homo sapiens
Source: Enrichr library Rummagene kinases
Set type: gene sets mined from supplementary tables of open-access papers
Resource: https://rummagene.com/

Genes (55):
KLF15, SCN4B, ICAM4, DISP1, TBX5, KCNJ8, EMP2, RNF122, ARHGEF17, TLL1, FIBIN, FLRT3, USP53, CAV2, IFT57, DES, MS4A2, BST1, LRRN4CL, LATS2, HSPB8, SERINC3, CC2D1B, TTPA, EGR1,
JADE1, EGR3, JUN, MRC1, LPL, PTEN, SLC44A2, SFTPC, PPP1R3C, ADGRL4, CRIP1, SOCS2, ZFP36, SLC1A1, EPDR1, LTBP4, BTBD9, CYP2U1, UBTD1, ABCC9, IL18R1, HPGDS, RAPGEF5, BCL6B, SLCO2A1,
RECK, ABLIM3, FOXF2, SLC46A2, ALOX5

Set: PMC4498179-srep11671-s1.pdf-248-FGR FGR
Study: PMC4498179
